UDP-glucuronate decarboxylase activity
Caenorhabditis elegans, Gene Ontology annotations

Catalysis of the reaction: H+ + UDP-alpha-D-glucuronate = CO2 + UDP-alpha-D-xylose.

Identifier: GO:0048040
Synonyms: UDP-glucuronic acid decarboxylase activity
Parent terms: is a carboxy-lyase activity
Aspect: molecular function
Evidence codes: IBA biological aspect of ancestor; IEA electronic annotation

Genes annotated directly (1):
- sqv-1 (UDP-glucuronate decarboxylase): enables, IEA; IBA
